Set: FEMALE REPRODUCTIVE GLAND
Species: Homo sapiens
Database: Enrichr library TISSUES Experimental 2025
Set type: genes or proteins expressed in a tissue or cell type
Resource: https://tissues.jensenlab.org/Search

Genes (1331):
HDGF ENTPD8 CNTN5 F7 LZTFL1 LRRTM1 MYF5 OR1S1 TOMM34 NRP2 OR4C3 PRMT5 MOK SBNO1 ALDH6A1 SSRP1 KLF3 EIF4A2 TP53AIP1 ZNF165 CMAS CNN3 RGPD5 NCAN NFE2L1
BCAP29 URI1 KCTD8 CDK1 OR10G3 CANX KTN1 ATL3 SETDB1 TOP2A ERP29 ALMS1 TIA1 OTOR ANKS1A SPARCL1 CASP5 CTNNA1 KLRC4 DPM1 RPS7 CLPSL2 DHCR7 EIF3L CYB5R3
TRIM49C GPR21 USP39 OR10Q1 OR1K1 FXYD1 OR51G1 LRIT2 TAS2R60 CRKL UIMC1 MORC3 ALYREF SAMD8 SUN2 GTF2F1 HNRNPF NIPBL OR8K1 CEBPZ CHD4 B3GNT6 COL6A2 KHSRP TTC12
ATIC CUL3 CYP51A1 GSPT1 RPL6 IAH1 RFPL1 TNKS2 NRTN CCPG1 GRPEL1 RBM25 TBX10 HTN3 UCN CPA2 KCNG4 PCSK4 PCNT TMEM132D FUBP3 RBM4B LMOD1 SARNP RNF168
FXR1 HSPA4L SAMD7 TBX5 WDR5 PRKACG NELFA HNRNPA2B1 SEC31A HSPA9 KARS1 OR1B1 TRA2B YBX3 NPSR1 YBX1 IFNL3 KIFAP3 LRPAP1 RFPL2 FABP1 FFAR3 MTA2 CYP11A1 CLOCK
SRPK1 STK31 VPS26A OR5T3 TMEM114 LAPTM4B TNS2 SHCBP1L SSBP1 KIF2C CLDN8 HSP90AB1 INSRR C4A BCAS2 ZNF395 PNPLA6 RPL5 SDR16C5 OR2AK2 USP9X MARCHF8 ABCF1 OLA1 RALGPS2
AHSA1 DRD1 KCNJ1 CCAR1 COL13A1 CPSF6 NFS1 QKI CST9 PPP1R7 KIAA1210 RPS4X MS4A10 CIBAR1 CHST15 LCE5A MACROH2A1 CTSD FLRT1 BHLHA9 PRR7 GSTA2 USP11 SLC25A28 GLYATL3
NPY4R2 ARL8B CHI3L2 PEBP1 PRDM12 TMEM43 EIF3F SYT17 ATP6V0E1 ZAR1L SART3 SLMAP OR4D5 WASF2 H2AP OR6B1 MYH11 FXYD4 HAL HMGB1 XAF1 MYOD1 SP7 RAB2A ADAMTS14
SLC25A24 AFG3L2 ALCAM MS4A6E AFF1 CNN1 SLAIN1 GOLGA4 CFHR5 HNRNPK PPEF2 GJB2 NELFCD TG MEP1A POLDIP3 ADGRF4 PTCD3 PROKR1 MDC1 USP7 DRD4 BPNT2 ZNF559 CYP17A1
KCTD12 FAM120AOS GABRA2 ERV3-1 GSTA1 CIB3 CLTC KCNJ6 SYS1 PRKAR2B APMAP PRPF6 COL19A1 TMC3 HNRNPA1 KRT25 SPARC HBA2 FBXL5 MUC6 SMIM10 RNPEP PMCH PAM16 APOA5
PITPNA PIK3C3 TMBIM4 ACAA2 COX6B2 ARL6IP1 ZMYND12 CUL1 CLEC4C RFPL4A DLL3 OR8U3 POLR2B QRFP PSMC2 KRT36 KLHL33 EEF2 EVPLL CARD14 IL25 PSME3 OCIAD1 UNC93A TNFRSF1A
CALHM3 PNPLA8 PAF1 SUCLG1 TAF15 TMEM235 RLN3 PRKAR1A OVCH1 ZNF804A GSTA4 DBN1 GLIS1 SMARCC2 XKRX IDS SLC14A2 CCRL2 YTHDC1 NOXO1 KIF25 CBX1 PIP4K2B PBRM1 ESYT1
CALU PAFAH1B1 MSGN1 OCRL RHBDL1 LACTB2 IPO11 TTC21A TAS2R42 KIAA2012 OAT SPECC1L SHTN1 ABI2 F2RL1 KRTAP22-2 RTL4 LHX1 DDX42 FBXO32 IDI1 POGZ ECPAS FKBP8 RTP3
RRN3 SCRG1 PRR32 MANF TCEAL4 PABPC1 ARGLU1 WNT2 PPP1R15B RAP1B MDH2 PPP1R36 LMAN1 PCYOX1 NFIX NUPR1 SLC39A5 ZDHHC19 PRELID1 FNBP1L AKAP12 EIF4A3 ELAVL1 HSPA1L SMARCA2
ATP1B1 ATXN10 DAPP1 PLD4 OR6C6 PABPC3 GK2 GTF3C1 AMZ1 PSMD4 CDH11 GOLIM4 RNASE4 FSD2 EGR1 USP21 SRSF1 ATRX THYN1 PSPC1 ZACN IGSF10 PCSK7 PTBP1 KLHL31
KRT26 FAF2 AASDHPPT ACSS1 SCAP GPBP1 SUPT16H MDM4 PCCB COPRS TCF25 RNF20 FGF17 CDC37 CABP5 ACSS3 MAGEB5 PCNX1 PKDCC HSPA1A DACT2 ENDOV ETS2 CELA3A PRP4K
SEM1 PSMC1 OIT3 RFPL4AL1 NOTO PNRC1 ANKRD34B ADAMDEC1 CTNNAL1 SLC52A2 GOLGB1 SLC35A4 NUP205 VPS35 RAD21 KANK2 ARFGEF2 HNRNPLL SOCS5 ASCL4 UBA2 TMEM244 PSMB11 LMTK3 IGF2R
LARP1B HNRNPH3 MAP4 DSTN IDH1 ZNF544 TLR9 PRLHR FANCI PTBP3 NR2E1 USP47 TDRD6 SLITRK3 THUMPD1 TMEM45B ABCG8 MYO9A FDFT1 TMEM150C DYNLT5 STATH HLA-B C1QL2 RAB11A
CATSPERE PRDX2 PRR35 TDRKH KRTAP3-3 ARHGAP35 HLTF CREBL2 SCN1A PPIAL4A ERLIN1 AMN SMARCE1 APOH AQR PLGLB2 ZNF80 DHX16 NCOA4 ZNF285 PITPNB CPNE3 AKAP8L VPS51 RAB25
HNRNPD ARL15 SPESP1 NUDC DDX17 VCL FTO KRT2 PLA2G4E CLPTM1 SLC22A24 PPP4R1 HCRT CEP250 AP3D1 ENAM IRX6 CEACAM18 GADD45A RBMX RBM12 N4BP3 APOE CYFIP1 BIRC6
ARL4A MRPL12 TPM2 NDUFB10 OR10S1 KRT31 FKBP5 HARS1 HDGFL3 SEC23A CBR1 RPL27 KLF11 CCT3 CNTN1 LHX5 IFT122 CPSF2 SRRT APOL5 HNRNPU TMPRSS11B CALHM1 SAE1 MLEC
GIT2 SPAG9 ECE1 C4B AHCY OR1S2 PSMD11 NDRG1 KLF6 DNAJA2 CCIN EIF4EBP3 PATE2 ATP6V1A OTOL1 ZMAT4 SREBF2 TAF13 CCER1 DHX9 KRT27 FAM181A CTXN2 NREP GPR152
GDI2 CTRB2 XRCC6 USP8 H4C7 MRGPRD PPP3CB ATAD2 CXXC5 TRIM7 DENND4C SMARCA4 CAPZB HSPA8 UPF2 RBM44 OR8S1 PTCH1 TTC28 RPS18 NPIPA8 NKTR CAPNS1 ABCA9 CCDC93
KLHL14 CIRBP IQCK LYAR SNRNP35 ATP1B4 TRMT1L STX18 PPIB KLF10 NOP56 NME2 DPYSL3 HNRNPA3 DDX20 KYAT3 PCID2 CAPRIN1 NDUFS1 HTATSF1 SPDYE3 USP5 HPDL P2RX2 TMEM252
KIF5C COPS4 CCDC42 TNXB ZNF280A GART DPRX NUP50 GLOD5 NR1D1 KRT3 BCLAF1 TAGLN SCAF8 GFM1 EIF2S3B SLC22A13 MTMR10 LRTOMT SQSTM1 PCM1 SLC6A14 PRKDC YBX2 PRR13
WNT7B ZCCHC14 ABCC6 KIF3A TENM4 TGM3 PLEKHS1 HNRNPL PDS5B GNA12 SRRM2 YIPF1 EFNA2 DCC PAX4 TARP FAM3D SCTR GABRR2 FBXO38 FAM131B CEP43 EPM2AIP1 RSPH10B SF3B2
RECQL DNAI4 BCL2L10 GNPAT KRT37 RAPSN USO1 CDC42BPB AHCTF1 FAM220A PRAME RUVBL2 CASP14 CELA2A PIWIL2 OR10A7 RPS10 TGFBR2 RBM5 CWH43 SPDYC SUPT5H PKM PER3 DYNC1LI2
WEE2 CYB5R2 TMIGD1 RBM14-RBM4 HNRNPM S100A13 KANSL3 KRTAP21-1 HMX2 TM4SF5 GARS1 ATP5PO LRRC26 SHISA7 PSMA6 NPEPPS MTMR4 COLEC10 KPNA1 KCNJ15 HES3 KRT16 TBL2 ATP5PD TNPO1
PTPN11 ATRNL1 MAP1S IGSF22 RASGRP4 PRR33 BRD2 DPYSL2 TUFM H2BW2 CACYBP WDR48 RALY OR51F2 APEX1 ASMT HSP90AA1 EXOC5 EIF4G3 VRK1 IFT81 SECISBP2 ZYX PSMB1 SVIL
CACNG1 LENEP LKAAEAR1 TGM5 SPDL1 CLPX ACTL6A GZMM RSF1 BAZ1B CCL25 DDX39B MARCHF10 TRIP12 TOPBP1 VAPA OR2K2 FIP1L1 NUB1 TMEM150B PRR23C KHDRBS1 FOXD3 SRRM1 DYNC1H1
ST13 KRT77 DGKI GPR31 MED13L MMS19 PRPSAP1 KANK4 IER2 KCNJ10 PSMC5 GOT2 SF3A2 HSPB6 ARGFX ILF2 H2AC12 CNOT10 NR1H4 KRT35 GFPT1 CLPS CCAR2 TP53TG3F LRP8
OR11H1 CTRB1 KPNA6 GPR15 FOXB1 SNRNP200 CACNG7 DNAJA1 KCND1 FHL2 CLRN3 ILF3 TPI1 OTX2 GTF2I NAP1L1 DQX1 ECI2 SNAI3 C1QL3 AARS1 TPH2 ALDH9A1 ENO1 KRTAP23-1
PLSCR5 BRS3 EIF5 NAA60 AP1G1 SMC5 LDLRAD2 EIF5B VCP EPS15 AKAP13 GLO1 YWHAZ PTPRR GTF3A WDR82 DEK HSD17B6 RSL1D1 LGI3 SEPTIN14 EFTUD2 PPP1R8 FITM1 TMEM167A
KDM3B KPNB1 RBM39 RBM26 RPN2 CKAP5 PPP4R3A TAAR1 VAT1 GPRIN2 ATRAID CCT7 HADHA LDHAL6B SCARB2 ECH1 CERT1 ADAMTS20 NUP98 MARVELD3 AADACL2 KRTAP3-2 PCOLCE NUP155 GOLGA8F
ZC3H18 RPS14 PABPC4 RNF17 NSD1 UBTF ADO TRAP1 SLC17A3 CYP27C1 SPTBN1 CCR9 CPSF7 NYAP2 DEFB130B DHCR24 KRT78 AP1B1 WNT7A LRRC53 DNAJB1 DOCK10 CCKBR SLC3A2 ABCG5
RPL14 LPAR5 TRAPPC8 CLIC1 LCE3E FNDC3A DCTN2 EPS8 TMEM74 OTUD4 BLCAP DHX36 PRRC2A HNRNPA1L2 KPNA2 ZMYM2 SF3A3 RIPPLY2 OTOP3 FHAD1 H1-1 FFAR4 ZNF497 SLC26A1 HDAC2
KIF3B NMRK2 UBE4A EDN3 XRN2 LGSN KCNK17 RTP2 FUS JKAMP THSD7B SRI FUBP1 MRGPRE AK2 RAB26 PPM1G LMNA MCEMP1 UBXN4 FMN1 UBA3 IFT88 AKIRIN2 GPER1
DUOXA1 DEAF1 AKIRIN1 OR6N2 KRT38 S100Z OR56B4 PCYT2 LANCL1 GCC2 WDR35 AMTN GJA1 PPWD1 WIPF3 CCDC7 TARDBP RPS8 NKPD1 PBXIP1 NKAIN3 GABRB1 RFWD3 G3BP2 CORO1C
CCDC47 H3-5 ASPH RNF130 SRPRA CACNG5 ASXL2 H1-0 IL36RN HUWE1 CCT5 FLOT1 OARD1 NAE1 BAG5 SEPTIN7 THEM5 OAZ1 RPS16 TMT1A IL15 PNN SEC11A ANXA1 ADAM29
HMGCR PROKR2 RAB34 TLX3 ACE2 HACD3 CAVIN1 RRM1 NELFE MTMR2 PSMC3 TPP2 TMPRSS3 ZRANB2 MMP1 PCARE MICB PCBP1 CREBRF GID8 SDF4 CAB39 HBD SERF1B SAFB
SHE ADGRG3 BUB1 UAP1 TRIM44 AAMDC SRSF4 ANP32B OR51M1 GRM4 UCHL1 DHX38 DDIT4 AP2A1 PSMD2 ARPC1A TAGLN2 RESP18 DLGAP5 DEFB126 IFIT1B CUL4A ATP6V1B2 DNAJC2 TSSK6
TM9SF2 CMTR1 RAB8A MSI2 EXOC1 DNTTIP2 UBFD1 SMIM34 RPL35A NCOA5 LRPPRC ARHGAP5 MTREX SMR3B TAGLN3 PACS1 CELA3B NIM1K ADIPOR1 RSRC2 DDX23 RAI1 BTAF1 ATOH7 OR6K3
BEX3 HNRNPH2 NAA15 PDCD6IP ITGB1 CLRN1 GPATCH2L NHLH1 WARS1 ATP13A4 LOC100288966 SCGB2B2 HTR1D GYG1 MAGED1 TM9SF3 HNRNPAB RBBP7 G2E3 PDGFRA ARID2 SMARCD2 ACOT9 CD164L2 NDUFA10
CABP1 AKR1B15 IFNB1 PSME4 CHCHD3 CEP70 LHFPL5 LARP4B ECHS1 ASTL SRSF6 ABRA EIF3G SMC3 ACSL3 NKX6-2 RPL18 CSGALNACT1 IFI16 SERBP1 ALKBH5 SIN3A SYCP3 PTGIR PRR23B
GPR139 RTCB CHRNA1 LAP3 AADACL4 SMCHD1 CSE1L SLURP1 CFAP298 CBX5 UBXN7 SNAPC3 VAPB KRT28 RANBP3 KCNK16 EIF3M GOLGA8G PCDHA6 U2SURP KRT71 KIF2A LINGO4 GPR62 RAN
VNN2 PRPSAP2 TOP2B PRL OR2M4 ABCA4 INTS3 MRGPRG CHD1L RTP5 ANTXR1 EXOC3 G3BP1 SNX20 NOP58 EIF4H MGAT4D FAM8A1 PNRC2 GLRX3 TIPARP MMP10 PCMTD2 ABHD16A CLASP2
ADNP AMDHD1 OLFML1 VIM ADGRE3 S100A12 RTN4 NTNG2 WASHC4 DDX46 NSUN2 ANO9 SGO2 ERGIC1 RBM22 DNAJC22 TKT IMPA1 RPS19 SLC9A4 RIC8A WNK1 SEPTIN10 YTHDF2 PLAAT2
SUGP2 IRF2BP2 UQCRFS1 FKBP3 IER3 PIK3C2A SETD3 RBBP8NL SYNE1 TMEM121B INSC QARS1 TNFSF15 KCNQ3 ENAH GPR3 ASAH1 H1-6 EIF2S1 SF3B3 NUP93 RNF214 CDC42BPA RNF19B NAP1L4
TSG101 MC5R KRT12 STMN1 OTOS KDM1A WAPL KERA PPA1 ABCD2 PFN1 H4C15 MAGED2 SERPINB6 KRT84 SF3A1 DCXR PGRMC1 SOD1 APPL2 PPP6R1 HSPA1B DDX4 AGBL1 RANGAP1
PLK2 ACRBP HSP90B1 ECM2 FAM114A1 SLC10A4 DDB1 PLA2G10 MS4A14 MTOR RTF1 SLC4A9 TARS1 APPBP2 MIOX SYNCRIP PLS3 PBK NAA80 CABYR GLG1 RAET1E CPXM2 GSG1 ST6GALNAC6
DNMT1 LYPD2 ARCN1 MED13 NONO KRT1 FSCN2 TREML4 IDH3A EXOC7 THRAP3 XDH MS4A8 ATP5F1A HBZ FLNA SEC63 TSACC SFTPA2 SLCO5A1 DDX24 ADAT3 SMC6 NUMA1 ASIC2
GKAP1 RANBP1 USP44 WASHC5 NUCKS1 OAZ3 HSDL2 MTCH1 KCNE5 EIF3CL SAMD15 CABP7 IL22RA2 DAZAP2 NDUFA8 DCAF6 CRCP HSPA5 HS3ST5 CCDC188 FAM13B RPSA DGCR8 HEPACAM NPIPA9
TGFBR3 FCN2 MIOS GNA13 PCDH18 RAB18 IMPDH2 FAM53C FXR2 DCTN1 NPM1 ATG3 PRPF40A KLHL6 TKTL1 ZNF837 NODAL SYNPO2L GLYATL2 NEFM SMG1 TLN1 KHDC3L CCT4 CCNP
NECTIN3 RTRAF ACADM JAZF1 RGPD2 ZNF638
